carnosine synthase activity (GO:0047730)
Homo sapiens, miEAA, GO Annotations indirect mature

microRNAs (14):
hsa-miR-147a, hsa-miR-3187-3p, hsa-miR-335-5p, hsa-miR-3650, hsa-miR-3911, hsa-miR-4257, hsa-miR-4529-5p, hsa-miR-574-5p, hsa-miR-616-3p, hsa-miR-644a, hsa-miR-663b, hsa-miR-6847-5p, hsa-miR-6867-5p, hsa-miR-7108-5p
